Organism: Bos taurus
Source: Gene Ontology annotations
Aspect: biological process
Evidence codes: IEA electronic annotation

Genes annotated directly (1):
- CYP2U1 (cytochrome P450 family 2 subfamily U member 1): involved in, IEA

GO term: omega-hydroxylase P450 pathway
The chemical reactions and pathways by which arachidonic acid is converted to other compounds initially by omega-hydroxylation.
Identifier: GO:0097267
Synonyms: P450 omega-hydroxylase pathway
Parent terms: is a arachidonate metabolic process
